# PRAMLINTIDE ACETATE

Organism: Homo sapiens
Source: DGIdb

Targets (4):
- RAMP1 (receptor activity modifying protein 1): agonist; ChEMBL
- RAMP2 (receptor activity modifying protein 2): agonist; ChEMBL
- RAMP3 (receptor activity modifying protein 3): agonist; ChEMBL
- CALCR (calcitonin receptor): agonist; ChEMBL
